Disease: spermatogenic failure 92
Species: Homo sapiens
Database: Alliance of Genome Resources disease annotations
Description: A spermatogenic failure characterized by asthenozoospermia that has material basis in homozygous mutation in the LRRC23 gene on chromosome 12p13.31.
Identifier: DOID:0070591
Synonyms: SPGF92
Parent terms: is a autosomal recessive disease; is a spermatogenic failure
Evidence codes: IAGP association of genotype and phenotype

Associated genes (1):
- LRRC23 (leucine rich repeat containing 23): implicated, IAGP
